Gene list: smooth muscle
Species: Homo sapiens
Database: Harmonizome dataset TISSUES Curated Tissue Protein Expression Evidence Scores
Description: Muscle tissue that lacks cross striations, that is made up of elongated spindle-shaped cells having a central nucleus, and that is found in vertebrate visceral structures (as the stomach and bladder) as thin sheets performing functions not subject to conscious control by the mind and in all or most of the musculature of invertebrates other than arthropods. (BRENDA Tissue and Enzyme Source Ontology, BTO_0001260)
Set type: tissue
Association: protein-tissue associations by integrating evidence from manual literature curation
Measurement: association by literature curation

Genes (75):
ABCF3, AEBP1, AGER, ANAPC15, ARID5B, ATAD3B, ATF2, ATP6V1G2, CACNA1C, CD47, CLCN2, CLCN3, CLCN5, CLCN6, CNOT1, CTNNBL1, CTSF, CYP26B1, DCAF5, DENND1A, DKK1, DLC1, ELAC1, ELOVL5, GNAO1,
GPBP1, HEXIM1, KCNMA1, KCNMB1, KCNN2, KCNN4, KCTD10, LMAN2, LRFN3, MAFF, MAPK6, NGEF, P2RX1, P4HA3, PDZD11, PEAK1, PHF10, PKD1L1-AS1, POM121, POM121C, PPP1R14A, PRPF40A, RADX, RBM14, RBM4,
RNF41, RYR1, RYR2, RYR3, SCYL2, SH3BGR, SIKE1, SLC14A1, SMTN, SON, STRBP, TCEAL4, TCTN1, TENT2, TJP2, TMEM156, TMEM91, TPM4, UBR7, VCAN, YWHAG, ZBED8, ZFYVE28, ZNF12, ZNF695
